nitrogen utilization
Macaca mulatta, Gene Ontology annotations

A series of processes that forms an integrated mechanism by which a cell or an organism detects the depletion of primary nitrogen source, usually ammonia, and then activates genes to scavenge the last traces of the primary nitrogen source and to transport and metabolize alternative nitrogen sources. The utilization process begins when the cell or organism detects nitrogen levels, includes the activation of genes whose products detect, transport or metabolize nitrogen-containing substances, and ends when nitrogen is incorporated into the cell or organism's metabolism.

Identifier: GO:0019740
Parent terms: is a response to nutrient levels; is a intracellular nitrogen homeostasis
Aspect: biological process
Evidence codes: IBA biological aspect of ancestor

Shown not to apply (1):
- LGSN (lengsin, lens protein with glutamine synthetase domain): involved in, IBA
